microRNA set: negative regulation of Wnt-Frizzled-LRP5/6 complex assembly (GO:1904723)
Species: Mus musculus
Database: miEAA, GO Annotations indirect mature

microRNAs (4):
mmu-miR-882, mmu-miR-741-3p, mmu-miR-3473a, mmu-miR-185-5p
